GO term: tRNA (uracil(54)-C5)-methyltransferase activity, S-adenosyl methionine-dependent
Species: Bos taurus
Database: Gene Ontology annotations
Description: Catalysis of the reaction: S-adenosyl-L-methionine + uridine54 in tRNA = 5-methyluridine54 in tRNA + H+ + S-adenosyl-L-homocysteine.
Identifier: GO:0030697
Synonyms: S-adenosyl methionine-dependent tRNA (m5U54) methyltransferase activity; S-adenosylmethionine-dependent tRNA (m5U54) methyltransferase activity; tRNA (uracil(54)-C(5))-methyltransferase activity, S-adenosyl methionine-dependent
Parent terms: is a S-adenosylmethionine-dependent methyltransferase activity; is a tRNA (uridine) methyltransferase activity
Aspect: molecular function
Evidence codes: IEA electronic annotation

Genes annotated directly (1):
- TRMT2A (tRNA methyltransferase 2 homolog A): enables, IEA
